Gene list: Testosterone sulfate
Species: Homo sapiens
Database: Harmonizome dataset HMDB Metabolites of Enzymes
Description: A steroid sulfate that is testosterone substituted by a sulfoxy group at position 17. (Chemical Entities of Biological Interest Ontology, CHEBI_84094)
Link: http://www.hmdb.ca/metabolites/HMDB02833
Set type: metabolite
Association: protein-metabolite associations by manual literature curation
Measurement: association by literature curation

Genes (46):
HSD3B2, UGT1A6, UGT1A10, UGT2B11, UGT1A5, CYP2A6, CYP2E1, UGT1A9, CYP2D6, CYP3A43, CYP2C18, UGT2B17, CYP4X1, CYP4Z1, CYP2A13, CYP2F1, CYP19A1, UGT1A1, HSD17B3, UGT2A1, CYP1A2, CYP2B6, UGT2B7, UGT2B15, AKR1D1,
CYP3A4, UGT1A3, CYP2C19, UGT1A7, CYP2C8, CYP1A1, UGT2A3, CYP2S1, CYP2C9, UGT2B28, SRD5A1, CYP2A7, UGT2B4, CYP3A5, SRD5A2, UGT1A4, CYP4B1, CYP2J2, CYP3A7, UGT1A8, CYP1B1
